cellular response to fluid shear stress
Homo sapiens, Harmonizome dataset GO Biological Process Annotations 2023

Any process that results in a change in state or activity of a cell (in terms of movement, secretion, enzyme production, gene expression, etc.) as a result of a fluid shear stress stimulus. Fluid shear stress is the force acting on an object in a system where the fluid is moving across a solid surface. (Gene Ontology, GO_0071498)

Link: http://amigo.geneontology.org/amigo/term/GO_0071498
Set type: biological process
Association: gene-biological process associations from curated gene annotations
Measurement: association by literature curation

Genes (12):
ASS1 HAS2 HDAC3 KLF2 KLF4 MAP2K5 MAPK7 MEF2C MTSS1 NFE2L2 PKD2 SREBF2
